# normal protein localization to actomyosin contractile ring

Organism: Schizosaccharomyces pombe
Source: PomBase single-locus phenotype annotations

A cell phenotype observed in the vegetative growth phase of the life cycle in which the localization of a protein to the actomyosin contractile ring is normal (i.e. indistinguishable from wild type).

Genes whose perturbation gives this phenotype (41):
- cdc11 (SIN component scaffold protein cdc11): cdc11-119 (unknown, Not assayed or wild type, microscopy) PMID:18256290
- myo51 (myosin type V): myo51delta (deletion, microscopy) PMID:24798735
- myp2 (Myo3-like myosin II heavy chain myp2): myp2delta (deletion, microscopy) PMID:11942609; myp2delta (deletion, microscopy) PMID:16864655; myp2+ (wild_type, Overexpression, microscopy) PMID:36980258
- cdc16 (two-component GAP Cdc16): cdc16-116 (amino_acid_mutation, Not assayed or wild type, microscopy) PMID:18256290
- cdc8 (tropomyosin): cdc8+ (wild_type, Overexpression, microscopy) PMID:19244341
- imp2 (F-BAR domain protein Imp2): imp2-11A (amino_acid_mutation, Not assayed or wild type, microscopy) PMID:34402513
- nda3 (beta-1 tubulin): nda3-KM311 (amino_acid_mutation, Not assayed or wild type, microscopy) PMID:16467379; nda3-KM311 (amino_acid_mutation, Not assayed or wild type, microscopy) PMID:10769212
- ain1 (alpha-actinin): ain1-CH1 (partial_amino_acid_deletion, Not assayed or wild type, microscopy) PMID:28338873; ain1-CH1-ABS1-2A (amino_acid_deletion_and_mutation, Not assayed or wild type, microscopy) PMID:28338873; ain1-ABS3-2A (amino_acid_mutation, Not assayed or wild type, microscopy) PMID:28338873; 1 more
- myo2 (myosin II heavy chain myo2): myo2-S1518E (amino_acid_mutation, Not assayed or wild type, microscopy) PMID:19570908; myo2-S1518A (amino_acid_mutation, Not assayed or wild type, microscopy) PMID:19570908; myo2-E1 (amino_acid_mutation, Not assayed or wild type, microscopy) PMID:10852821; 6 more
- gef1 (RhoGEF for Cdc42 (Gef1)): gef1delta (deletion, microscopy) PMID:26941334; gef1delta (deletion, microscopy) PMID:30709916
- rlc1 (myosin II regulatory light chain Rlc1): rlc1-DD (amino_acid_mutation, Not assayed or wild type, microscopy) PMID:19570908; rlc1-SA (amino_acid_mutation, Not assayed or wild type, microscopy) PMID:19570908
- clp1 (Cdc14 family protein phosphatase Clp1): clp1delta (deletion, microscopy) PMID:18378776; clp1-NLSmut (amino_acid_mutation, Not assayed or wild type, microscopy) PMID:23297348
- plo1 (Polo kinase Plo1): plo1-25 (unknown, Not assayed or wild type, microscopy) PMID:31591131
- sal3 (karyopherin/importin beta family nuclear import signal receptor Sal3): sal3delta (deletion, microscopy) PMID:23297348
- sid2 (serine/threonine protein kinase (NDR family) Sid2): sid2-250 (amino_acid_mutation, Not assayed or wild type, microscopy) PMID:31591131
- bgs1 (primary septum and spore wall linear 1,3-beta-glucan synthase catalytic subunit Bgs1): cps1-191 (unknown, Not assayed or wild type, microscopy) PMID:12791993
- ank1 (ankyrin repeat-containing protein): ank1delta (deletion, microscopy) PMID:37531259
- cdc7 (serine/threonine protein kinase SIN pathway Cdc7): cdc7-24 (unknown, Not assayed or wild type, microscopy) PMID:14602073
- gef2 (RhoGEF Gef2): gef2delta (deletion, microscopy) PMID:24790095; gef2delta (deletion, microscopy) PMID:23349808
- cdc14 (SIN component Cdc14): cdc14-118 (amino_acid_mutation, Not assayed or wild type, microscopy) PMID:16467379
- ght5 (plasma membrane high-affinity glucose/fructose:proton symporter Ght5): ght5delta (deletion, microscopy) PMID:35286199
- blt1 (ubiquitin domain-like protein Blt1): blt1delta (deletion, microscopy) PMID:23349808
- rng2 (IQ motif containing GTPase activating protein): rng2-Ns-6A (amino_acid_deletion_and_mutation, Not assayed or wild type, microscopy) PMID:33131769; rng2-Ns (partial_amino_acid_deletion, Not assayed or wild type, microscopy) PMID:33131769; rng2-Ns (partial_amino_acid_deletion, Not assayed or wild type, microscopy) PMID:38041816; 1 more
- mid1 (anillin-related medial ring protein Mid1): mid1delta (deletion, microscopy) PMID:18378776; mid1delta (deletion, microscopy) PMID:21422229; mid1delta (deletion, microscopy) PMID:31591131; 1 more
- cdr1 (serine/threonine protein kinase (NIM1 family) Cdr1/Nim1): cdr1delta (deletion, microscopy) PMID:23349808
- rng3 (UCS-domain protein Rng3): rng3-A3 (amino_acid_mutation, Not assayed or wild type, microscopy) PMID:10852821; rng3-65 (amino_acid_mutation, Not assayed or wild type, microscopy) PMID:10852821
- fic1 (contractile ring-membrane anchor Fic1): fic1-2D (amino_acid_mutation, Not assayed or wild type, microscopy) PMID:32878942; fic1-P257A (amino_acid_mutation, Not assayed or wild type, microscopy) PMID:23093943; fic1-C (partial_amino_acid_deletion, Not assayed or wild type, microscopy) PMID:23093943; 2 more
- pom1 (DYRK family cell polarity protein kinase Pom1): pom1delta (deletion, microscopy) PMID:23349808
- pxl1 (paxillin-like protein Pxl1): pxl1delta2,3 (partial_amino_acid_deletion, Not assayed or wild type, microscopy) PMID:18256290; pxl1delta (deletion, microscopy) PMID:18256290; pxl1deltaLIM1,2,3 (partial_amino_acid_deletion, Not assayed or wild type, microscopy) PMID:18256290; 4 more
- nda2 (tubulin alpha 1): nda2-KM52 (unknown, Not assayed or wild type, microscopy) PMID:17452625
- cnb1 (calcineurin regulatory subunit B): cnb1delta (deletion, microscopy) PMID:23956092
- wee1 (protein kinase Wee1): wee1-50 (amino_acid_mutation, Not assayed or wild type, microscopy) PMID:23349808
- its3 (1-phosphatidylinositol-4-phosphate 5-kinase): its3-1 (amino_acid_mutation, Not assayed or wild type, microscopy) PMID:28338873
- hob3 (BAR adaptor protein Hob3): hob3delta (deletion, microscopy) PMID:31591131
- cdc12 (cytokinetic formin Cdc12): cdc12deltaC (partial_amino_acid_deletion, Not assayed or wild type, microscopy) PMID:31591131; cdc12delta503 (partial_amino_acid_deletion, Not assayed or wild type, microscopy) PMID:30709916; cdc12-P31A (amino_acid_mutation, Not assayed or wild type, microscopy) PMID:25688133; 3 more
- cdr2 (serine/threonine protein kinase Cdr2): cdr2delta (deletion, microscopy) PMID:23349808
- wsp1 (actin assembly factor): wsp1delta (deletion, microscopy) PMID:21885283
- tea1 (cell end marker Tea1): tea1delta (deletion, microscopy) PMID:15827087
- cdc15 (F-BAR domain protein Cdc15): cdc15deltaSH3 (partial_amino_acid_deletion, Not assayed or wild type, microscopy) PMID:31591131; cdc15deltaSH3 (partial_amino_acid_deletion, Not assayed or wild type, microscopy) PMID:19139265; cdc15-K163E (amino_acid_mutation, Not assayed or wild type, microscopy) PMID:26702831; 10 more
- nod1 (protein Nod1): nod1delta (deletion, microscopy) PMID:23349808
- spn1 (septin Spn1): spn1delta (deletion, microscopy) PMID:14602073

Identifier: FYPO:0002559
Synonyms: normal protein localisation to actomyosin contractile ring; normal protein localization to actomyosin contractile ring during vegetative growth; normal protein localization to actomyosin contractile ring involved in mitotic cytokinesis; normal protein localization to contractile ring; normal protein localization to cytokinetic contractile ring; normal protein localization to mitotic contractile ring
Parent terms: is a normal protein localization during vegetative growth
